Gene list: LATERAL VENTRICLE VOLUME
Species: Homo sapiens
Database: Enrichr library GWAS Catalog 2025
Set type: genes mapped to variants associated with a trait
Resource: https://www.ebi.ac.uk/gwas

Genes (9):
CLEC16A GRIK4 SEMA5A ZNF804B EPDR1 SLC9A1 SEH1L SLCO5A1 COL4A1
